COR-L47
Homo sapiens, Harmonizome dataset Klijn et al., Nat. Biotechnol., 2015 Cell Line Gene Expression Profiles

disease: carcinoma, lung small cell (Cell Line Ontology, CLO_0002592)

Set type: cell line
Association: gene-cell line associations by differential expression of gene across cell lines
Measurement: gene expression by RNA-seq

High expression (1641):
NDUFA6-DT NR2F1 TCF19 SMC5-DT UBR7 DPY19L2P2 H1-10 ZNF407 BDP1 CAMK2N2 CYP2D6 CALM1 GPRIN1 SMPD5 KCNH3 ADGRL1 CNIH2 SFI1 ZNF292 LOC100508782 LINC01089 UNC79 ASF1B BRD2 LOC143666
STXBP5L GSK3B ARB2A MIR2277 CELF5 ZWINT RTN3 PARP6 LOC100507520 ZNF83 ZNF236 FAM131A ARGLU1 ATP6V1G2 CAMK2B DYNC2I2 C2orf81 ENC1 TTC3 INPPL1 CAP1 TUBA1B RBBP8 KLC1 TUG1
LTB4R2 RTL6 MIAT JMJD1C HIRIP3 H1-10-AS1 TIAM1 PIAS2 NCR3LG1 LOC100507373 KLHL2 ZIC2 PER3 BRF1 IFT122 SMAD9 LMF2 CSTF3 PRELID3A MOAP1 C21orf58 SMAD4 PPIP5K1 DEAF1 LOC150776
UNC13B ZCCHC14 CHD6 SEPTIN3 DOP1A METTL4 DENND11 ZSCAN30 HPSE FAM117B PPT1 LINC01521 SREBF2 SNHG10 TTC28-AS1 EEFSEC CEP97 ID2 NYAP1 KIDINS220 TTLL5 MYCL HNRNPA0 PHF2 BRD3
TP73 RIC8B NPPA ZNF324 MAD2L2 VASH1 MATCAP1 CAVIN4 TXNRD3 RPRD1A NCAPG2 SMC5 CCP110 SEPSECS IMMP1L LRRC24 CDK5R1 CREBZF YPEL1 SUZ12P1 ROCK1 SPEN-AS1 TLE5 ADGRV1 RALGPS1
NCAPH2 TUBGCP3 SLC35E2A PACS2 CDKAL1 ELP4 TMEM129 ACYP1 TUBA1A TXNL4A TMEM80 LRRC14 SIN3A ZXDC PTENP1 CACNA1A XRCC3 LCORL ZBED8 PPP4R3A SUGP2 GCH1 CAMKK2 APOL4 ZNF24
PLEKHH3 CARHSP1 NCAPD3 DNAJC24 TOPBP1 RCC2 SEPT5-GP1BB HERC2P10 LMNTD2 SP3 AP3M2 CPSF6 CHD5 LUC7L3 TRIM36 KIFC2 PAGR1 HNRNPDL FAM111B MNS1 PREPL GNPDA2 RIF1 CYP2D7 CTXN1
IGSF9 DLX1 RLF IFI27L1 ARHGAP33 TMOD2 LOC692247 STX1A ZNF713 INSRR IFT57 MYEF2 ETAA1 EPC2 SEPTIN5 WDR7 TSHZ1 DCUN1D2 AKAP5 ATAD3C KLHL12 PDXP LINC02210 TTC14 DNM1
MFSD6 MED12L BRD3OS GABPB1-IT1 SPICE1 PAXIP1-DT YEATS2 MESP1 CTDSPL2 PGAP1 SPPL2B VWA5B2 C1QL3 ARHGEF7 ZNF821 HMGB2 HMGN2 MCF2L2 CDKN2C LRBA HCN3 PRRC2B PWWP2A ZNF446 RDM1
CIRBP C9orf72 FANCA GOLGA8A TCF12 SBK1 TLE2 NAP1L4 RAB3IP VPS26B SLC25A29 MCM2 FAN1 SMC2 PCLO KCNH4 ZNF397 DUSP8 SCAPER CABP7 FANCL MADD CDK10 KLHL8 CBFA2T2
ELF2 ADAM22 FADS1 RFX3 DHPS MAGEF1 FANCC E4F1 LOC100506127 GNG4 ZNF483 TUBB PODXL2 DOC2A RTBDN DLX2 MUC6 LOC646903 TMEM240 ONECUT2 CCNE2 GOLGA8B PAQR3 STX2 LCMT2
TPPP FAM222A ZNF784 TMEFF1 NRXN2 USP13 APC EXOC3L1 ATP6V1A PPP3CA H2BC21 EVL C1QL1 KMT5C LOC100630918 KIF3A ABLIM2 PKD1P1 MAST1 PRC1 C22orf39 PKD1 LINC01128 FOXO6 HSF4
PSIP1 ARL6IP6 UNC13A RAB3A PGAM2 ZNF407-AS1 ANKRD10 RHBDL3 KNL1 ATP2A2 ALCAM ANKRD65 ARL6 FAM168A ZNF428 CCNT2 ELAPOR1 CYTH2 ATL1 TMEM201 LSM14B SHISAL2B NFIB NBEA ATG2B
GDAP1 DLGAP3 PTP4A3 AMOTL1 HMGCR SLC41A3 STMN1 HMGXB4 SRRM5 EIF4G3 IPO9 BICDL1 SLC2A13 MTMR7 FAM161A APC2 GUSBP15 RBM10 FOXH1 PAX6 UCK1 LINC03040 MAPT NUSAP1 MSANTD3-TMEFF1
CIDEB TTC21B SLC25A25 GABPB1-AS1 BUB1B MAPK8IP2 KHDC1 PHOSPHO2 SPEN LOC100506985 PSD HACE1 HMGA1P8 TMPO-AS1 LTB4R ELAPOR2 CDK5RAP2 LOC100506124 FAM171B H2BC11 CCDC39 MIR3917 ARRDC1-AS1 TMPO TFDP1
LOC220729 DNASE1L2 IQCC H2AZ1 CACNA1H SAMD11 BRICD5 GDI1 SRSF5 EXD3 SRSF2 CCDC14 LMNB1 MARK3 UBXN7 CFAP44 NUMA1 NPHP4 EFHC1 B4GALNT4 ERO1B LPIN2 MBD1 HNRNPUL2 TRIM9
LOC646719 SMCHD1 DOT1L BRSK2 PXMP2 SPATA33 EZH2 NUDT14 HERC2P2 DYRK1A PNISR USP37 MACROH2A1 ZNF510 MIR210HG MARCHF6 LINC00526 BRSK1 JPH3 ACTR1B AK7 GTPBP1 ZFPM1 GRIN3A EPB41
PIDD1 SMPD3 HERC2 ZNF302 SLC35E2B C11orf16 CORO7 UBTF TIA1 ZBTB11 ZMYM3 FZR1 TP53BP1 LOC100131347 BAG5 CADPS2 PRRT2 RNF187 TRIM13 ENKD1 PLEKHJ1 ICA1 ARID1A TRIM44 CD47
CORO7-PAM16 ADCY5 FLJ22184 WDR5B HMGCS1 ZRANB2-AS1 RBPJ ACAP3 ZFP62 ZNF436-AS1 RCOR1 LANCL1 WDR54 MBD3 PFN2 ZBTB21 MYO7A TOGARAM2 CASP8AP2 IFT80 PROSER1 TUBB2B PPP1R3E RBFA B3GNT5
KANSL3 CCDC40 MIB1 ATP11A NAA40 CRIP2 MTURN PTAR1 KMT2C PIN1 GSE1 HCFC1 GKAP1 GOLGA2P7 BSN BAZ1B SYCE1L PDIK1L NOXO1 LOC145837 MASP2 VPS8 EPHA10 SMARCC2 USP11
LINC00938 PRR14L CEP85 GNAO1 U2SURP SLC12A5 MAPRE2 ADO CELF1 REV1 ZBTB11-AS1 PIPOX FBXL16 PITHD1 NCOA1 NAXD MEGF11 LRRC58 SKOR1 NKPD1 IFT140 POLE MSH6 PRKACA FBXO45
PAXBP1-AS1 CEP295 SRSF11 RAPGEF4 APLP1 ARPP19 MSH2 MIR5047 ZBED5 NUDT21 CCNL1 BAIAP3 TMEM184A TUBB3 NAPB TRIM46 SYNE2 MAP1B SCG5 CHN2 LINC00667 USP49 SS18L1 FBXL8 ZDHHC23
ANKRD12 IER3IP1 RCAN3 CAMSAP1 RNF138 CENPC SLC66A2 KPNA1 CFAP210 MAPK8IP3 C18orf54 AKAP11 FOXJ3 ULK3 PI4KA STAC2 FAM193A POLI LOC642423 ERICH6 KIF5A BRWD1 IFT81 PTPRN PHIP
CKB TUBG1 SYT11 MAML1 HAGH SENP7 LOC155060 CACNB3 LOC100507656 FEM1B RPGRIP1L RUNDC3B ARVCF SCARNA13 PCMTD2 STRN4 TRA2B RHPN1 NRF1 NPTXR CELSR3 CHRM4 MLLT11 MANEAL ZNF704
TMTC4 CROCCP3 DIPK2A EIF3J-DT LNPK SLC25A40 CENPF HDGFL3 DDX5 SLC25A36 ZNF324B HEMK2 DPF1 PDE8B JMJD7-PLA2G4B ZBTB45 CTIF SRCIN1 CENPU SCAMP5 HNRNPH1 CCDC30 USP1 TMEM151B MTA1
MARCHF9 MICAL2 FTO NAT14 EFR3B ANKRD36 DDC RAB40B JPH4 MAPK8IP1 PLA2G4B ABHD10 BARD1 LYRM2 CXXC1 ZNF250 TMED8 SOCS4 CFAP119 KIAA1586 ZNF708 FAM171A2 PRRC2A LOC440300 PPP1R13B
ANXA2R QSER1 RALGDS FADS2 BAZ2B MATR3 UBE2K UBR3 CCNL2 NOTCH4 KDM3A MTMR9LP GINS2 ZNF132 HP1BP3 SYP LOC100287944 TOP2A TPSG1 SUPT16H ZNF516 SCG2 ZNF776 SLC8A2 ABI2
GPR137C PHF13 ELAC1 REC8 PDZD4 ICA1L ALMS1 EFCAB7 LOC100507437 KIF2A GNAZ KHK SMC1A RAB2B SAMD1 DTX3 PARP2 LOC100129534 SPTB HNRNPUL2-BSCL2 HOOK1 RFX7 SLC26A10P TMEM145 ZNF211
KCTD17 DMPK TIMELESS RHBDL1 RRM1 LTK ZMYM2 HNRNPA3 SMA4 FAM168B RFC4 CHD7 DISP2 DMXL2 TERF2IP SBF1 DDX17 ADNP2 UBXN2B ZNF782 KLF12 GUSBP1 KLHL24 MTCL1 SMG9
DGKH ZMIZ2 ZKSCAN2 SLC4A8 SMIM45 EMC9 C1QTNF3 PAIP2B CLTCL1 CHAMP1 ECT2 STX1B DICER1-AS1 H1-2 BEX3 FAM111A PCNX2 AKT1 HAUS1 TBC1D24 SLC36A4 FSD1L ZNF519 DLG2 NCAPG
EIF4A2 TNKS PJA2 SHANK3 PARP16 PIP4K2B TNPO2 PGP SOCS7 DNAJC6 SYNGAP1 ODAD3 MYADML2 PCNP ARF2P RMI1 CEP192 SLC7A1 TMX4 RIMKLA N4BP2L1 ANK2 KLHDC3 TRAPPC6B CTCF
SSBP2 TUBG2 CDH24 ABHD8 TCF4 FAAP20 GLYCTK TLCD3B ZFP90 C17orf100 GRIK5 OBI1 PLCB1 C1orf21 GNB1 AKT3 EXTL3 SUPT20H NT5M WDR19 ATRX MTCL3 CAMTA1 WDR90 PNN
SH2B1 EML5 FJX1 H2BC18 GAS2L3 CHD2 LOC100130027 RTTN SPAG16 DERL3 ING1 ZNF254 SERGEF GNA11 ITGB3BP RNASEH2A SESTD1 ZDHHC2 CEP78 SP4 SOX4 BRD1 DGCR8 LOC100294145 H2AX
LARP1B CDK1 INKA2 ZNRF2P2 DYNLT2B NAAA PAQR4 ZNF367 ANKRD10-IT1 C20orf204 SYN1 YY1 SGTB GMEB2 FYTTD1 DEK STPG3-AS1 DLL4 STXBP1 TEF ERCC6L2 MTSS1 MZT1 ENO1 MARCKSL1
RUNDC3A NACAD RTKN2 TMEM169 FLRT1 SEC22A TAMALIN ROBO1 ZNF646 HEXD PELI3 CCDC183 DPY19L2P3 FAM131B TARDBP SPECC1L NPPA-AS1 TMEM121B CPT1C NSD2 SPATA31H1 KNTC1 SLC25A27 ANKRD36B STMN3
ZSCAN12 UBE2S CORT NOTUM SRRM3 CBX2 ZFP30 KLHL22 MT-CO1 IFT70A SRRM2 AMH MSL2 DRD4 AGTPBP1 GPT2 ERVK13-1 HMGN3 HERC1 DMTF1 IGIP PCNT CSTPP1 HDHD2 LOC100131655
LOC730098 MEF2A ANKRD36C NOS1AP NAIP LINC01530 STPG3 SNAPC3 ADAMTS13 ATG4D JAM3 RNPS1 PRKAG2 UPF1 RPL23AP7 ANKRD24 SVBP CAMK1D MIR4793 ZC3H6 ZDHHC11B FOXK2 CBX5 LOC100505771 SPIN4
C9orf40 DNALI1 BTBD7 NME9 KIAA1328 PAXBP1 TBCCD1 CCAR2 WDR33 SPC24 CEP131 RABL6 KCNRG NPDC1 ZNF620 HNRNPUL1 PHOSPHO2-KLHL23 LRP2BP E2F1 CATSPER2 C4orf46 ZNF611 LUC7L2 CCDC154 LEMD3
PXYLP1 TGFBR3L EMSY LRRC74BNL SPTBN4 HSD11B2 ZFHX2 CPSF7 DNMT3A C2orf68 SUN1 HINT2 MELTF-AS1 PCGF3 CLIP3 PATZ1 LOC100289511 LNP1 STARD4 FAM162A RPN1 RAB36 OSBPL6 COXFA4L2 CENPB
ZNF451 PRPH RNF168 ILF3-DT PHTF2 RPS6KA5 TRIM28 YWHAQ UNC5B GFER WDR24 CARMIL3 RPS6KL1 FUZ CMTM1 LOC283588 TOLLIP-DT RGL3 MGA HDAC6 ZBTB1 MBD5 SFPQ CIC CEP44
ENOPH1 MFSD2A DTX2P1-UPK3BP1-PMS2P11 RBMX KLHL23 MTX3 CNBP ZMAT5 ZNF532 SPSB3 WNT10B PRPF39 ELP1 PDK3 TMEM59L RC3H2 APBB2 ATXN2L C14orf93 ZNF775 RASD2 CLK1 FANCI PAN2 IFT70B
CABIN1 COL2A1 CPLX1 MAP2 BLTP1 RAB6B PCYOX1L DONSON LRRC37A4P ZNF616 SCML1 CASC3 ZFP1 HES6 ZBTB8A NDRG4 ZBTB14 KLHL41 ZNF764 SRCAP CMIP SLC27A3 CDKN2D MIR4321 TAPT1
LOC100507217 YLPM1 CBY1 LOC730183 PSD3 RAB11B FAM184A WRAP73 ELAVL1 TMEM170B LMTK3 SCN8A KCNH2 CCDC28B ASPM PUM1 ZNF141 LINC01816 MORN3 BTBD6 WEE2-AS1 TPD52 GRID2IP ZNF48 DGKE
PIM3 THTPA NAA16 VAV2 ILF3 CEP68 TMPRSS6 DAGLA C12orf76 FYN MAML3 NEURL1B HCFC2 MIRLET7BHG KAT8 ZNF517 LOC93622 RASL11B AHDC1 SAXO2 MCF2L LOC730101 FOXRED2 HSD11B1L ZNF266
H3-3B PRDX2 MIR4741 LOC100287808 ZNF76 BOD1 FUS UBE2E3 FAR1 PDE6B PTGR3 TUT4 CHN1 LOC113230 ZNF189 KHDRBS1 DGCR2 CEP70 SEC11C EXOC5 ZNF767P MEAF6 FAM227A PLA2G6 H2BC20P
COQ10A DCAKD MIR3911 SMDT1 KIAA1549 TFCP2L1 PDS5B APBB1 UST CEP152 PCM1 STARD9 RNF157 CDC7 GNRH2 SF1 WDR76 ZNF10 ZNF554 FHIP1B PPM1E ZNF8 MLLT6 DCTN4 CELF3
SH3GLB2 ZNF148 ZNF181 ZNF664 TPGS2 LOC284600 TECTA CNOT6 GLB1L2 CCNB3 CHRNA3 DIRAS1 TNFRSF25 ZNF395 MIS18BP1 TMEM198 CEP112 HDAC5 CNOT9 THAP7-AS1 WFIKKN1 FDFT1 GNG3 WNT4 CLUL1
FRY TRAPPC9 SEPTIN8 CERS6 NSG1 LINC00957 STARD7 SV2A ID2-AS1 KIAA0319 SLF1 C6orf89 KLF13 RELCH B4GALNT1 GREB1L LRP3 PDPK1 PKLR E2F7 STRN FAXC DVL3 QSOX2 RBBP4
GGT7 TSC22D1-AS1 GAD1 USP34 ZRANB2 SRSF7 ZNF417 ZNF580 ZBTB12 MRFAP1L1 HADH TENT5B SLC24A5 ZSCAN16-AS1 OTULINL CDS2 WHRN ZNF276 SENP5 HDAC9 KIF24 TMEM106C HNRNPD RBM14 ABCA3
CDHR2 HECTD2 UBA6-DT UBN2 CASTOR3P NNT MAP1A ACTL6A DNM1P35 CSNK1E CEND1 KBTBD7 PPP3CA-DT ID1 ROCK1P1 ARK2N ZNF607 RMND5A CENPO TRIM37 ZBTB6 ENO2 RBM12B BMP8A SLC25A53
CSAD CAND1 ATP13A3 ZBTB5 C2CD3 MAZ ATP6V0E2 TMEM14A ZNF227 MIR3064 LOC399491 UBR4 LOC100653061 EIF5 TMEM94 TOB2P1 DNMT3B MVD PKNOX1 ZNF263 H2AC11 ZNF512 POLDIP3 ANKHD1 LOC100288152
HECTD4 ODAD4 ZYG11B NPAT PPM1A TXNDC16 MAPK11 SGTA ASTE1 DOCK4 SARM1 PXMP4 CFAP410 LAMTOR3 LARP1 ZNF271P MYNN CELSR2 KLF11 SPATA2L SLC3A1 PCBP2 PIK3R2 H2AZ2 CCDC34
PTBP1 DPYSL2 SF3A2 CCHCR1 PPP2R3B ZBTB44 CSNK1G2 MDP1 LOC643072 NAALADL1 RCOR2 SMAD2 MGC15705 AUTS2 LOC644656 BBS1 PHRF1 C18orf32 ZNF221 NSD3 FLJ38717 HAUS3 PICK1 TRIM33 MIR9-3HG
CARMIL2 MORN1 PMAIP1 JAG2 CAND2 SOX12 TEDC2 ATXN7L3B TNFRSF13C RCCD1 PPFIA4 DYM ANK3 GPBP1 APBA1 PCBP1-AS1 RAP1GAP SLIT1 CHRNB2 CRACD R3HDM2 TIGD7 THOC1 SLC26A5 DMXL1
SGSM3 POLA1 KMT2A LOC100289230 SEMA6C LOC256880 FEN1 ANKHD1-EIF4EBP3 PKN1 ANKRD37 AHSA2P CACNB1 PCED1A PRR3 RTN2 CDC42BPG CETN3 CCDC146 LOC100506538 DISC1 HRAS CRTC1 TMEM259 ZNF638 CCDC136
KDM1A LMBRD2 SMARCAD1 VPS13A DRC12 SLBP SSBP4 CKAP2 AGPAT5 PPIEL UNK ACVR2A MZT2B NDUFB1 RGMB GNRHR2 FIZ1 ARNT2 HNRNPR KIF22 MAT2A EME2 RHOT2 CROCC INAFM1
JPT2 JADE1 HEY1 SAMD14 WASF2 LNX2 MIR4453HG ARL10 RNASEH2C CCDC93 RABL2A SPOPL IQCN PLEKHG5 ARHGEF37 ZBED4 PPP5C NRSN2 CKAP5 AP4M1 JMJD7 STIM2 DLL3 LOC646762 SNORD103A
CEP63 LRRC8B NDC80 AJM1 CREB1 TUBGCP4 TMEM151A PIANP ANKRD9 RECQL4 PVRIG FAM219B ZDHHC17 RBFOX3 MKS1 LINC00997 FAM193B RSF1 PCDHB10 IL17RB SAMD4B DTNB PLEKHG4B SDR39U1 RAP2A
ZNF740 RNFT2 KAT6A COL9A2 ZNF3 HNRNPA1L2 MLST8 RNMT MEX3C MXD4 DCAF16 DHX9 TEAD1 CCDC183-AS1 JUND DZIP3 SLC35A5 MCM3 SMG1P7 LINC01023 IRAK1BP1 FBXO43 LINC01963 LOC100289361 AFG3L1P
MIR570HG DHFR2 RALGAPA1 SRSF1 GTF2A1 SOS1 E2F2 SYNRG ZNG1B RAB15 CTBP1 PLXDC1 RUFY3 VESTAR NBPF3 SP6 N4BP2L2-IT2 MIR1279 DCHS1 LMTK2 SEC31B EHMT2 SCAI MAFG MEST
H2BC4 SEPTIN4 ARHGEF26 GPRASP1 PHOX2A EP400 C9orf163 SAXO6 NOXA1 ENTPD3 DNAJB5 COCH DHX36 SPIN1 KCNIP4 TTLL7 IL23A POU2F1 ORC4 ZBED11 THAP7 DNAL4 PRR19 KLHDC9 PSMC3IP
SYNJ2BP GPI CDKN2AIP GNL1 PKIB CUTALP CXADR HILPDA GRAMD1C LINC00926 NXPH4 R3HDM4 LENG8 ASRGL1 PAM CENPBD2P FAM219A GUSBP2 PRSS27 SMYD3 GNG13 DCST1 TUBB2A EXOC2 ZNF544
CPE EID2B LOC100128361 CNOT8 PCCA CYB5R5 INSIG1 LINC00294 SLC46A1 SLC9A3 NUP50 THRA NUF2 PMS1 ABCA7 ZNF84 PHF21A LOC729162 WBP1 MCUR1 PIGX FBXO21 ARHGEF39 RERE XPO1
ZNF551 TUBGCP6 ATP2A3 NAV1 TIGD3 DCAF5 PPM1H TMEM121 RAB33B XRCC1 BAHCC1 PARP1 ZDHHC21 GFOD3P SCAMP1 THAP5 ICAM5 CTSF LOC646778 AKAP9 CCDC88B PRC1-AS1 SYNJ1 SRSF4 SPAG8
LOC400099 PEG10 PAFAH1B3 MAP3K2 RRAGB PROCA1 RMND5B SNRPD1 KIAA0586 ABHD13 LPGAT1 CIT RBFOX2 MIR600HG REEP1 STAG1 IFT25 PPP1R10 MBD4 MEIS1 H2BC8 CLASRP DMWD CYB5A REV3L
DYRK1B PRKRA SELENOO LINC00641 TRIM24 DPYSL3 MIF-AS1 SEH1L UPF3A FBXL15 ATP8A1 GLS2 ANKRD53 RGS3 ATXN7L2 SESN3
